Organism: Homo sapiens
Source: Enrichr library Rummagene transcription factors
Set type: gene sets mined from supplementary tables of open-access papers
Resource: https://rummagene.com/

Genes (189):
SMG7, DGLUCY, ABCB7, FXYD7, NFKBIZ, ADCY7, POLD4, TOR1AIP2, GORASP1, LY86, N4BP2L1, WDFY4, ARID5B, LSP1, WBP4, MX2, SPG21, PER1, BLNK, PPFIBP1, IFIT2, APOL3, DHRS4, ZNF732, KARS1,
CTRL, UMODL1, MX1, AFF3, TAP2, ZNF726, TARS2, ZNF716, PDLIM2, ZNF117, ADORA3, ETV6, APOBEC3F, ZNF490, DGKA, SPAG9, ACY3, ZC2HC1A, PUS7, MPEG1, PSMB10, TMEM87A, BIN2, TSLIG3B, HEXD,
APOBEC3D, TMEM116, APOL4, RPL27A, LRRC27, PYM1, CLEC7A, CSTF2T, SPTBN1, DHRS4L1, UBC, SP100, SLC2A5, CARM1, TRAC, GANC, DNPEP, FKBP11, BANK1, MOV10, GABPB2, UBE2L6, RAD51B, PSMA3, TLR4,
TAP1, SLC23A2, PCNA, LGALS8, CHRNA6, RESF1, DHRS4L2, RIGI, ZNF90, LNPEP, CPQ, CD74, IFIT3, TBC1D4, EBPL, WASHC4, DHX58, TAPBP, LSR, HLA-DRA, NEK8, FCRLB, OAS3, ZNF728, ARPP21,
NR1H3, RBCK1, APOL6, STAT2, VPS13C, FLT3LG, ZFYVE26, LMO2, TRIM38, KLF12, AZI2, ANAPC1, RTP4, SPIB, SYTL1, ZNF595, TMEM62, PPFIBP2, TRA, C2CD2, HOXC8, ZNF718, SPTLC3, TRIM21, SECTM1,
APOL2, MS4A1, LIPA, SCAMP1, APOBEC3G, FAM111A, RNASE4, OAS1, ERAP1, BCAP31, CASP7, TLCD1, FANCF, CTSZ, APOBEC3H, NBN, BTAF1, CHMP1B, INHBA, CA7, NCF4, EPSTI1, TTC21A, ZC3HAV1, SCAMP4,
RNF216, APOL1, SDSL, CIITA, ISG15, TBC1D1, ANG, ZCWPW2, PSMB9, CD37, COX14, HERC1, SLC25A30, MYL4, SLC15A3, TREX1, IRF9, WSB2, ATP6V1G3, ZNF708, ITGA10, IFI35, GPR18, COPB1, APOBEC3B,
RREB1, TBX1, N4BP2L2, SUN3, PNKD, PSMB8, HERPUD1, TERF2IP, RUNX1, ACP2, IFIH1, TOR1AIP1, MEF2D, GNA13

Gene list: PMC3214047-pone.0027384.s003.xlsx-nr listofpeakinhuman-TableS2 List Of Direct IRF8 Targets In Human GC B Cell Lines IRF8
Study: PMC3214047
